# forelimb interdigital region epidermis

Organism: Mus musculus
Source: Alliance of Genome Resources curated wild-type expression
Aspect: anatomical structure

Genes expressed here (3):
- Has1 (hyaluronan synthase 1): (TS25, immunohistochemistry) PMID:24057227
- Has2 (hyaluronan synthase 2): (TS25, immunohistochemistry) PMID:24057227
- Has3 (hyaluronan synthase 3): (TS25, immunohistochemistry) PMID:24057227

Identifier: EMAPA:35936
Parent terms: part of forelimb interdigital region skin; part of limb interdigital region epidermis
